microRNA set: Bone marrow cancer
Species: Homo sapiens
Database: miEAA, MNDR precursor

microRNAs (527):
hsa-let-7a-1, hsa-let-7a-2, hsa-let-7a-3, hsa-let-7b, hsa-let-7c, hsa-let-7d, hsa-let-7e, hsa-let-7f-1, hsa-let-7f-2, hsa-let-7g, hsa-let-7i, hsa-mir-1-1, hsa-mir-1-2, hsa-mir-100, hsa-mir-101-1, hsa-mir-101-2, hsa-mir-103a-1, hsa-mir-103a-2, hsa-mir-103b-1, hsa-mir-103b-2, hsa-mir-105-1, hsa-mir-105-2, hsa-mir-106a, hsa-mir-106b, hsa-mir-107,
hsa-mir-10a, hsa-mir-10b, hsa-mir-1179, hsa-mir-1181, hsa-mir-1183, hsa-mir-1202, hsa-mir-1207, hsa-mir-122, hsa-mir-1224, hsa-mir-1227, hsa-mir-1228, hsa-mir-1229, hsa-mir-1231, hsa-mir-1233-1, hsa-mir-1233-2, hsa-mir-1234, hsa-mir-124-1, hsa-mir-124-2, hsa-mir-124-3, hsa-mir-1245a, hsa-mir-1245b, hsa-mir-1246, hsa-mir-1249, hsa-mir-1256, hsa-mir-1258,
hsa-mir-125a, hsa-mir-125b-1, hsa-mir-125b-2, hsa-mir-126, hsa-mir-1260a, hsa-mir-1266, hsa-mir-127, hsa-mir-1271, hsa-mir-1273c, hsa-mir-1275, hsa-mir-128-1, hsa-mir-128-2, hsa-mir-1285-1, hsa-mir-1285-2, hsa-mir-1286, hsa-mir-129-1, hsa-mir-129-2, hsa-mir-1290, hsa-mir-1293, hsa-mir-1296, hsa-mir-1297, hsa-mir-1299, hsa-mir-1301, hsa-mir-1302-1, hsa-mir-1302-2,
hsa-mir-1302-3, hsa-mir-1302-4, hsa-mir-1302-5, hsa-mir-1302-6, hsa-mir-1302-7, hsa-mir-1302-8, hsa-mir-1303, hsa-mir-1305, hsa-mir-130a, hsa-mir-130b, hsa-mir-132, hsa-mir-1322, hsa-mir-1323, hsa-mir-133a-1, hsa-mir-133a-2, hsa-mir-133b, hsa-mir-134, hsa-mir-135a-1, hsa-mir-135a-2, hsa-mir-135b, hsa-mir-136, hsa-mir-138-1, hsa-mir-138-2, hsa-mir-139, hsa-mir-140,
hsa-mir-141, hsa-mir-142, hsa-mir-143, hsa-mir-144, hsa-mir-145, hsa-mir-1469, hsa-mir-146a, hsa-mir-146b, hsa-mir-1471, hsa-mir-147a, hsa-mir-147b, hsa-mir-148a, hsa-mir-148b, hsa-mir-149, hsa-mir-150, hsa-mir-151a, hsa-mir-151b, hsa-mir-152, hsa-mir-153-1, hsa-mir-153-2, hsa-mir-154, hsa-mir-155, hsa-mir-15a, hsa-mir-15b, hsa-mir-16-1,
hsa-mir-16-2, hsa-mir-17, hsa-mir-181a-1, hsa-mir-181a-2, hsa-mir-181b-1, hsa-mir-181b-2, hsa-mir-181c, hsa-mir-181d, hsa-mir-182, hsa-mir-1827, hsa-mir-183, hsa-mir-184, hsa-mir-185, hsa-mir-186, hsa-mir-187, hsa-mir-188, hsa-mir-18a, hsa-mir-18b, hsa-mir-1909, hsa-mir-190a, hsa-mir-190b, hsa-mir-191, hsa-mir-1915, hsa-mir-192, hsa-mir-193a,
hsa-mir-193b, hsa-mir-194-1, hsa-mir-194-2, hsa-mir-195, hsa-mir-196a-1, hsa-mir-196a-2, hsa-mir-196b, hsa-mir-197, hsa-mir-198, hsa-mir-199a-1, hsa-mir-199a-2, hsa-mir-199b, hsa-mir-19a, hsa-mir-19b-1, hsa-mir-19b-2, hsa-mir-200a, hsa-mir-200b, hsa-mir-200c, hsa-mir-202, hsa-mir-204, hsa-mir-205, hsa-mir-206, hsa-mir-208a, hsa-mir-208b, hsa-mir-20a,
hsa-mir-20b, hsa-mir-21, hsa-mir-210, hsa-mir-211, hsa-mir-2110, hsa-mir-212, hsa-mir-214, hsa-mir-215, hsa-mir-216a, hsa-mir-216b, hsa-mir-217, hsa-mir-218-1, hsa-mir-218-2, hsa-mir-22, hsa-mir-221, hsa-mir-222, hsa-mir-223, hsa-mir-224, hsa-mir-2355, hsa-mir-23a, hsa-mir-23b, hsa-mir-24-1, hsa-mir-24-2, hsa-mir-25, hsa-mir-26a-1,
hsa-mir-26a-2, hsa-mir-26b, hsa-mir-27a, hsa-mir-27b, hsa-mir-28, hsa-mir-2861, hsa-mir-296, hsa-mir-297, hsa-mir-298, hsa-mir-299, hsa-mir-29a, hsa-mir-29b-1, hsa-mir-29b-2, hsa-mir-29c, hsa-mir-300, hsa-mir-301a, hsa-mir-301b, hsa-mir-302a, hsa-mir-302b, hsa-mir-302c, hsa-mir-302d, hsa-mir-302e, hsa-mir-302f, hsa-mir-30a, hsa-mir-30b,
hsa-mir-30c-1, hsa-mir-30c-2, hsa-mir-30d, hsa-mir-30e, hsa-mir-31, hsa-mir-3130-1, hsa-mir-3130-2, hsa-mir-3148, hsa-mir-3151, hsa-mir-3179-1, hsa-mir-3179-2, hsa-mir-3179-3, hsa-mir-3186, hsa-mir-3196, hsa-mir-32, hsa-mir-320a, hsa-mir-320b-1, hsa-mir-320b-2, hsa-mir-320c-1, hsa-mir-320c-2, hsa-mir-320d-1, hsa-mir-320d-2, hsa-mir-320e, hsa-mir-323a, hsa-mir-323b,
hsa-mir-324, hsa-mir-325, hsa-mir-326, hsa-mir-328, hsa-mir-329-1, hsa-mir-329-2, hsa-mir-330, hsa-mir-331, hsa-mir-335, hsa-mir-337, hsa-mir-338, hsa-mir-339, hsa-mir-33a, hsa-mir-33b, hsa-mir-340, hsa-mir-342, hsa-mir-345, hsa-mir-346, hsa-mir-34a, hsa-mir-34b, hsa-mir-34c, hsa-mir-361, hsa-mir-362, hsa-mir-363, hsa-mir-365a,
hsa-mir-365b, hsa-mir-367, hsa-mir-369, hsa-mir-370, hsa-mir-371a, hsa-mir-372, hsa-mir-373, hsa-mir-374a, hsa-mir-374b, hsa-mir-375, hsa-mir-376a-1, hsa-mir-376a-2, hsa-mir-376b, hsa-mir-376c, hsa-mir-377, hsa-mir-378a, hsa-mir-378b, hsa-mir-378c, hsa-mir-378d-1, hsa-mir-378d-2, hsa-mir-378e, hsa-mir-378f, hsa-mir-378g, hsa-mir-378h, hsa-mir-378i,
hsa-mir-379, hsa-mir-381, hsa-mir-382, hsa-mir-383, hsa-mir-384, hsa-mir-3940, hsa-mir-409, hsa-mir-410, hsa-mir-411, hsa-mir-421, hsa-mir-422a, hsa-mir-423, hsa-mir-424, hsa-mir-425, hsa-mir-4257, hsa-mir-429, hsa-mir-4306, hsa-mir-431, hsa-mir-432, hsa-mir-433, hsa-mir-448, hsa-mir-449a, hsa-mir-449b, hsa-mir-449c, hsa-mir-450a-1,
hsa-mir-450a-2, hsa-mir-450b, hsa-mir-451a, hsa-mir-451b, hsa-mir-452, hsa-mir-454, hsa-mir-455, hsa-mir-483, hsa-mir-484, hsa-mir-485, hsa-mir-487a, hsa-mir-487b, hsa-mir-488, hsa-mir-489, hsa-mir-490, hsa-mir-491, hsa-mir-492, hsa-mir-493, hsa-mir-494, hsa-mir-495, hsa-mir-497, hsa-mir-498, hsa-mir-499a, hsa-mir-499b, hsa-mir-500a,
hsa-mir-500b, hsa-mir-501, hsa-mir-502, hsa-mir-503, hsa-mir-504, hsa-mir-505, hsa-mir-506, hsa-mir-507, hsa-mir-508, hsa-mir-509-1, hsa-mir-509-2, hsa-mir-509-3, hsa-mir-510, hsa-mir-512-1, hsa-mir-512-2, hsa-mir-513a-1, hsa-mir-513a-2, hsa-mir-513b, hsa-mir-513c, hsa-mir-514a-1, hsa-mir-514a-2, hsa-mir-514a-3, hsa-mir-515-1, hsa-mir-515-2, hsa-mir-516a-1,
hsa-mir-516a-2, hsa-mir-516b-1, hsa-mir-516b-2, hsa-mir-517a, hsa-mir-517c, hsa-mir-518a-1, hsa-mir-518a-2, hsa-mir-518b, hsa-mir-518c, hsa-mir-518e, hsa-mir-518f, hsa-mir-519a-1, hsa-mir-519a-2, hsa-mir-519b, hsa-mir-519c, hsa-mir-519d, hsa-mir-519e, hsa-mir-520a, hsa-mir-520b, hsa-mir-520c, hsa-mir-520d, hsa-mir-520e, hsa-mir-520f, hsa-mir-520g, hsa-mir-520h,
hsa-mir-521-1, hsa-mir-521-2, hsa-mir-522, hsa-mir-523, hsa-mir-524, hsa-mir-525, hsa-mir-526a-1, hsa-mir-526a-2, hsa-mir-526b, hsa-mir-527, hsa-mir-532, hsa-mir-539, hsa-mir-542, hsa-mir-544a, hsa-mir-544b, hsa-mir-548a-1, hsa-mir-548a-2, hsa-mir-548a-3, hsa-mir-548b, hsa-mir-548c, hsa-mir-548d-1, hsa-mir-548d-2, hsa-mir-550a-1, hsa-mir-550a-2, hsa-mir-550a-3,
hsa-mir-550b-1, hsa-mir-550b-2, hsa-mir-551a, hsa-mir-552, hsa-mir-557, hsa-mir-561, hsa-mir-564, hsa-mir-567, hsa-mir-569, hsa-mir-570, hsa-mir-571, hsa-mir-572, hsa-mir-574, hsa-mir-575, hsa-mir-577, hsa-mir-583, hsa-mir-584, hsa-mir-590, hsa-mir-591, hsa-mir-592, hsa-mir-593, hsa-mir-595, hsa-mir-596, hsa-mir-598, hsa-mir-599,
hsa-mir-601, hsa-mir-602, hsa-mir-603, hsa-mir-605, hsa-mir-608, hsa-mir-610, hsa-mir-612, hsa-mir-614, hsa-mir-615, hsa-mir-616, hsa-mir-617, hsa-mir-621, hsa-mir-622, hsa-mir-624, hsa-mir-625, hsa-mir-628, hsa-mir-629, hsa-mir-630, hsa-mir-632, hsa-mir-633, hsa-mir-636, hsa-mir-637, hsa-mir-638, hsa-mir-640, hsa-mir-642a,
hsa-mir-642b, hsa-mir-646, hsa-mir-647, hsa-mir-648, hsa-mir-650, hsa-mir-652, hsa-mir-655, hsa-mir-657, hsa-mir-658, hsa-mir-659, hsa-mir-660, hsa-mir-661, hsa-mir-663a, hsa-mir-663b, hsa-mir-668, hsa-mir-671, hsa-mir-675, hsa-mir-7-1, hsa-mir-7-2, hsa-mir-7-3, hsa-mir-708, hsa-mir-711, hsa-mir-718, hsa-mir-744, hsa-mir-758,
hsa-mir-760, hsa-mir-765, hsa-mir-766, hsa-mir-767, hsa-mir-873, hsa-mir-874, hsa-mir-885, hsa-mir-9-1, hsa-mir-9-2, hsa-mir-9-3, hsa-mir-922, hsa-mir-92a-1, hsa-mir-92a-2, hsa-mir-92b, hsa-mir-93, hsa-mir-933, hsa-mir-938, hsa-mir-941-1, hsa-mir-941-3, hsa-mir-941-4, hsa-mir-942, hsa-mir-944, hsa-mir-95, hsa-mir-96, hsa-mir-98,
hsa-mir-99a, hsa-mir-99b
